Relations of Homo sapiens MRPL47 in MSigDB transcription factor motif sets, through Pathway Commons

MRPL47 has its expression controlled by ESRRA; FOXJ2; SF1.